GO term: Myb complex
Species: Sus scrofa
Database: Gene Ontology annotations
Description: A multisubunit complex consisting of Myb and other proteins that regulates site specific DNA replication, gene amplification and transcriptional repression.
Identifier: GO:0031523
Synonyms: Myeloblastosis proto-oncogene protein complex
Parent terms: is a nuclear protein-containing complex
Aspect: cellular component
Evidence codes: IBA biological aspect of ancestor; IEA electronic annotation

Genes annotated directly (2):
- MYBL2 (MYB proto-oncogene like 2): part of, IEA
- LIN37 (lin-37 DREAM MuvB core complex component): part of, IBA
